Irf8 (interferon regulatory factor 8) (part 4 of 4)
Mus musculus, TFLink, small- and large-scale evidence

Targets, continued:
Setd1a, Setd1b, Setd2, Setd3, Setd5, Setd6, Setd7, Setdb2, Setmar, Setx, Sez6l2, Sf1, Sf3a1, Sf3a2, Sf3a3, Sf3b1, Sf3b2, Sf3b3, Sf3b4, Sf3b5, Sf3b6, Sfi1, Sfmbt1, Sfmbt2, Sfpq,
Sfr1, Sfrp2, Sfrp4, Sfswap, Sft2d1, Sft2d2, Sfxn1, Sfxn2, Sfxn3, Sfxn4, Sfxn5, Sgca, Sgcb, Sgf29, Sgip1, Sgk1, Sgk3, Sgms1, Sgms2, Sgo1, Sgo2, Sgpl1, Sgpp1, Sgsm1, Sgsm3,
Sgta, Sgtb, Sh2b1, Sh2b2, Sh2b3, Sh2d1a, Sh2d1b1, Sh2d2a, Sh2d3c, Sh2d5, Sh2d6, Sh3bgrl2, Sh3bgrl3, Sh3bp1, Sh3bp2, Sh3bp4, Sh3bp5, Sh3bp5l, Sh3d19, Sh3gl1, Sh3glb1, Sh3glb2, Sh3kbp1, Sh3pxd2a, Sh3pxd2b,
Sh3rf1, Sh3rf2, Sh3tc1, Shank1, Sharpin, Shb, Shbg, Shc1, Shc2, Shc4, Shcbp1, She, Shf, Shfl, Shisa4, Shisa5, Shisa7, Shisal2a, Shisal2b, Shkbp1, Shld1, Shld2, Shmt1, Shmt2, Shoc2,
Shox2, Shpk, Shprh, Shq1, Shroom1, Shroom2, Shroom3, Siae, Siah1a, Siah1b, Siah2, Sidt1, Sidt2, Siglec1, Siglec5, Siglece, Siglecg, Siglech, Sigmar1, Sik1, Sik2, Sik3, Sike1, Sil1, Simc1,
Sin3a, Sin3b, Sinhcaf, Sipa1, Sipa1l1, Sipa1l3, Sir2l1, Siral2, Sirpa, Sirpb1a, Sirpb1b, Sirpb1c, Sirpd, Sirt1, Sirt2, Sirt3, Sirt4, Sirt6, Sirt7, Sit1, Siva1, Six1, Six4, Six5, Ska1,
Ska2, Ska3, Skap2, Ski, Skic2, Skic3, Skic8, Skida1, Skil, Skint10, Skint2, Skp1, Skp2, Sla, Slain1, Slain2, Slamf1, Slamf6, Slamf7, Slamf8, Slamf9, Slbp, Slc10a3, Slc10a6, Slc10a7,
Slc11a1, Slc11a2, Slc12a1, Slc12a2, Slc12a4, Slc12a5, Slc12a6, Slc12a7, Slc12a9, Slc13a1, Slc14a1, Slc15a3, Slc15a4, Slc15a5, Slc16a1, Slc16a10, Slc16a11, Slc16a12, Slc16a13, Slc16a14, Slc16a3, Slc16a4, Slc16a6, Slc17a5, Slc17a8,
Slc17a9, Slc18a1, Slc19a1, Slc19a2, Slc1a1, Slc1a2, Slc1a4, Slc1a5, Slc1a7, Slc20a1, Slc20a2, Slc22a15, Slc22a16, Slc22a21, Slc22a23, Slc22a4, Slc22a5, Slc23a1, Slc23a2, Slc23a4, Slc24a4, Slc25a1, Slc25a10, Slc25a11, Slc25a12,
Slc25a13, Slc25a14, Slc25a15, Slc25a16, Slc25a17, Slc25a18, Slc25a19, Slc25a22, Slc25a23, Slc25a24, Slc25a25, Slc25a26, Slc25a28, Slc25a29, Slc25a3, Slc25a30, Slc25a32, Slc25a33, Slc25a34, Slc25a35, Slc25a36, Slc25a38, Slc25a39, Slc25a4, Slc25a40,
Slc25a42, Slc25a44, Slc25a45, Slc25a46, Slc25a5, Slc25a51, Slc25a53, Slc26a11, Slc26a2, Slc26a6, Slc26a9, Slc27a1, Slc27a2, Slc27a3, Slc27a4, Slc28a2, Slc28a3, Slc29a1, Slc29a2, Slc29a3, Slc2a1, Slc2a13, Slc2a3, Slc2a4, Slc2a5,
Slc2a6, Slc2a7, Slc2a8, Slc2a9, Slc30a1, Slc30a3, Slc30a4, Slc30a5, Slc30a6, Slc30a7, Slc30a8, Slc30a9, Slc31a1, Slc31a2, Slc33a1, Slc33a2, Slc34a1, Slc34a3, Slc35a1, Slc35a3, Slc35a4, Slc35a5, Slc35b1, Slc35b2, Slc35b3,
Slc35b4, Slc35c1, Slc35d1, Slc35d2, Slc35e1, Slc35e2, Slc35e3, Slc35e4, Slc35f5, Slc35f6, Slc35h1, Slc36a1, Slc36a2, Slc36a4, Slc37a1, Slc37a2, Slc37a3, Slc37a4, Slc38a1, Slc38a10, Slc38a12, Slc38a2, Slc38a6, Slc38a9, Slc39a1,
Slc39a10, Slc39a11, Slc39a13, Slc39a14, Slc39a3, Slc39a6, Slc39a7, Slc39a8, Slc39a9, Slc3a2, Slc40a1, Slc41a1, Slc41a2, Slc41a3, Slc43a2, Slc43a3, Slc44a1, Slc44a3, Slc45a3, Slc45a4, Slc46a3, Slc47a2, Slc48a1, Slc49a3, Slc49a4,
Slc4a10, Slc4a11, Slc4a1ap, Slc4a2, Slc4a3, Slc4a7, Slc4a8, Slc50a1, Slc52a2, Slc52a3, Slc5a11, Slc5a3, Slc5a6, Slc60a1, Slc60a2b, Slc60a2c, Slc61a1, Slc66a1, Slc66a2, Slc66a3, Slc67a1, Slc67a2, Slc68a1, Slc68a2, Slc6a11,
Slc6a12, Slc6a13, Slc6a16, Slc6a19, Slc6a20a, Slc6a20b, Slc6a21, Slc6a3, Slc6a4, Slc6a6, Slc6a8, Slc71a2, Slc72a1, Slc75a1, Slc7a1, Slc7a11, Slc7a2, Slc7a3, Slc7a4, Slc7a5, Slc7a6, Slc7a6os, Slc7a7, Slc7a8, Slc8b1,
Slc9a1, Slc9a2, Slc9a4, Slc9a5, Slc9a6, Slc9a8, Slc9a9, Slc9b1, Slc9d1, Slco2a1, Slco2b1, Slco3a1, Slco4a1, Slco4c1, Slco5a1, Slf1, Slf2, Slfn1, Slfn2, Slfn3, Slfn5, Slfn8, Slfn9, Slirp, Slit2,
Slit3, Slk, Slmap, Sltm, Slu7, Slx1b, Slx4, Slx4ip, Slx9, Smad1, Smad2, Smad3, Smad4, Smad5, Smad6, Smad7, Smagp, Smap1, Smap2, Smarca4, Smarca5, Smarcad1, Smarcal1, Smarcb1, Smarcc1,
Smarcc2, Smarcd1, Smarcd2, Smarcd3, Smarce1, Smc1a, Smc2, Smc3, Smc4, Smc5, Smc6, Smchd1, Smco3, Smcr8, Smdt1, Smg1, Smg5, Smg6, Smg7, Smg8, Smg9, Smim10l1, Smim11, Smim12, Smim13,
Smim14, Smim15, Smim19, Smim20, Smim24, Smim26, Smim29, Smim3, Smim30, Smim33, Smim35, Smim45, Smim5, Smim7, Smim8, Smn1, Smndc1, Smo, Smok2b, Smox, Smpd1, Smpd2, Smpd3, Smpd5, Smpdl3a,
Smpx, Sms, Smtn, Smu1, Smurf1, Smurf2, Smyd1, Smyd2, Smyd3, Smyd4, Smyd5, Snai1, Snai2, Snai3, Snap23, Snap29, Snap47, Snap91, Snapc1, Snapc2, Snapc3, Snapc4, Snapc5, Snapin, Snca,
Sncaip, Snd1, Sned1, Snf8, Snhg16, Snip1, Snn, Snph, Snrk, Snrnp200, Snrnp25, Snrnp27, Snrnp35, Snrnp40, Snrnp48, Snrnp70, Snrpa, Snrpa1, Snrpb, Snrpb2, Snrpc, Snrpd1, Snrpd2, Snrpd3, Snrpe,
Snrpf, Snrpg, Snrpn, Sntb1, Sntb2, Sntg2, Snu13, Snupn, Snw1, Snx1, Snx10, Snx11, Snx12, Snx13, Snx14, Snx15, Snx16, Snx17, Snx18, Snx19, Snx2, Snx20, Snx21, Snx24, Snx25,
Snx27, Snx29, Snx3, Snx30, Snx31, Snx32, Snx33, Snx5, Snx6, Snx7, Snx8, Snx9, Soat1, Soat2, Socs1, Socs2, Socs3, Socs4, Socs5, Socs6, Socs7, Sod1, Sod2, Son, Sorbs1,
Sorbs2, Sorcs2, Sorl1, Sort1, Sos1, Sos2, Sowahb, Sowahc, Sox10, Sox11, Sox15, Sox21, Sox4, Sox6, Sox9, Sp1, Sp100, Sp110, Sp2, Sp3, Sp4, Sp8, Sp9, Spa17, Spaca6,
Spag1, Spag4, Spag5, Spag8, Spag9, Sparc, Spart, Spata1, Spata13, Spata17, Spata18, Spata2, Spata20, Spata24, Spata25, Spata2l, Spata3, Spata31e2, Spata32, Spata33, Spata6, Spata6l, Spata7, Spats1, Spats2,
Spats2l, Spc25, Spcs1, Spcs2, Spcs3, Spdl1, Spdya, Spdye4b, Specc1, Speer1d, Speer1f, Speer4a1, Spef1, Spef1l, Spef2, Speg, Spem1, Spesp1, Spg11, Spg21, Spg7, Sphk1, Sphk2, Spi1, Spic,
Spice1, Spidr, Spin1, Spin4, Spindoc, Spink10, Spink6, Spink8, Spint2, Spire2, Spmip11, Spmip2, Spmip7, Spn, Spns1, Spns2, Spns3, Spo11, Spocd1, Spock2, Spock3, Spon1, Spop, Spopl, Spout1,
Spp1, Sppl2a, Sppl2c, Sppl3, Spr, Spred1, Spred2, Spred3, Spring1, Spry1, Spry4, Spryd3, Spryd4, Spryd7, Spsb1, Spsb2, Spsb3, Spsb4, Sptan1, Sptbn1, Sptbn4, Sptlc1, Sptlc2, Sptssa, Spty2d1,
Spx, Spz1, Sqle, Sqor, Sqstm1, Sra1, Srcap, Srcin1, Srd5a1, Srd5a3, Srebf1, Srebf2, Srek1ip1, Srf, Srfbp1, Srgap2, Srgap3, Srgn, Sri, Srl, Srm, Srp14, Srp19, Srp54a, Srp68,
Srp72, Srp9, Srpk1, Srpk2, Srpra, Srprb, Srpx2, Srr, Srrd, Srrm1, Srrm2, Srrm3, Srrt, Srsf1, Srsf10, Srsf11, Srsf2, Srsf3, Srsf4, Srsf5, Srsf6, Srsf7, Srsf9, Srxn1, Ss18,
Ss18l1, Ss18l2, Ssb, Ssbp1, Ssbp2, Ssbp3, Ssc4d, Ssc5d, Ssh1, Ssh2, Ssh3, Ssmem1, Ssna1, Ssr1, Ssr2, Ssr3, Ssr4, Ssrp1, Sstr2, Ssu72, Ssx2ip, Ssxa1, St13, St14, St18,
St3gal2, St3gal3, St3gal4, St3gal5, St3gal6, St6gal1, St6galnac1, St6galnac3, St6galnac6, St7, St7l, St8sia1, St8sia2, St8sia4, Stab1, Stab2, Stag1, Stag2, Stag3, Stam, Stam2, Stambp, Stambpl1, Stap1, Stap2,
Star, Stard10, Stard3, Stard3nl, Stard5, Stard6, Stard7, Stard8, Stard9, Stat3, Stat5a, Stat5b, Stat6, Stau1, Stau2, Steap1, Steap2, Steap3, Stfa2, Stfa2l1, Stil, Stim1, Stim2, Sting1, Stip1,
Stk10, Stk11, Stk11ip, Stk16, Stk17b, Stk24, Stk25, Stk26, Stk3, Stk31, Stk32c, Stk36, Stk38, Stk38l, Stk4, Stk40, Stkld1, Stmn1, Stmn4, Stmnd1, Stn1, Stom, Stoml1, Stoml2, Ston2,
Stox1, Stpg1, Stpg2, Stpg3, Stra6, Stra6l, Strada, Stradb, Strap, Strc, Strip1, Strip2, Strn3, Strn4, Stt3a, Stt3b, Stub1, Stum, Stx11, Stx12, Stx16, Stx17, Stx18, Stx1a, Stx2,
Stx3, Stx4a, Stx5a, Stx6, Stx7, Stx8, Stxbp1, Stxbp2, Stxbp3, Stxbp4, Stxbp5, Stxbp6, Styk1, Styx, Styxl1, Styxl2, Sub1, Sucla2, Suclg1, Suclg2, Suco, Suds3, Sufu, Sugct, Sugp1,
Sugp2, Sugt1, Sulf2, Sult1a1, Sult2b1, Sult6b2, Sumf1, Sumf2, Sumo1, Sumo2, Sumo3, Sun1, Sun2, Sun3, Sun5, Supt16, Supt20, Supt3, Supt4a, Supt5, Supt6, Supt7l, Supv3l1, Surf1, Surf2,
Surf4, Surf6, Susd1, Susd3, Susd6, Suv39h1, Suv39h2, Suz12, Sv2c, Sva, Sval1, Sval2, Svil, Svop, Svs6, Swap70, Swi5, Swsap1, Swt1, Sybu, Syce2, Sycp3, Syde1, Syde2, Syf2,
Syk, Sympk, Syn2, Syncrip, Syne2, Syne3, Syngap1, Syngr2, Syngr4, Synj1, Synj2, Synj2bp, Synpo, Synpo2, Synpo2l, Synpr, Synrg, Syp, Sypl1, Sys1, Syt1, Syt11, Syt12, Syt17, Syt5,
Syt7, Syt8, Syvn1, Szrd1, Szt2, Taar7b, Taar8b, Tab1, Tab2, Tab3, Tacc1, Tacc3, Taco1, Tada1, Tada2a, Tada2b, Tada3, Taf1, Taf10, Taf11, Taf12, Taf13, Taf15, Taf1a, Taf1b,
Taf1c, Taf1d, Taf3, Taf4, Taf4b, Taf5, Taf5l, Taf6, Taf6l, Taf7, Taf8, Taf9, Taf9b, Tafa1, Tafa3, Tagap, Tagln, Tagln2, Tal1, Tal2, Taldo1, Tamalin, Tamm41, Tanc1, Tanc2,
Tango6, Tank, Taok1, Taok2, Taok3, Tap1, Tap2, Tapbp, Tapbpl, Tapt1, Tarbp1, Tarbp2, Tardbp, Tarm1, Tars1, Tars2, Tars3, Tas1r1, Tas2r114, Tas2r116, Tas2r129, Tas2r138, Tas2r40, Tasl2, Tasor,
Tasor2, Tasp1, Tatdn1, Tatdn2, Tatdn3, Tax1bp1, Tax1bp3, Taz, Tbata, Tbc1d1, Tbc1d10a, Tbc1d10b, Tbc1d10c, Tbc1d12, Tbc1d13, Tbc1d14, Tbc1d15, Tbc1d16, Tbc1d17, Tbc1d19, Tbc1d2, Tbc1d20, Tbc1d22a, Tbc1d22b, Tbc1d23,
Tbc1d24, Tbc1d25, Tbc1d2b, Tbc1d31, Tbc1d32, Tbc1d4, Tbc1d5, Tbc1d7, Tbc1d8, Tbc1d8b, Tbc1d9, Tbc1d9b, Tbca, Tbcb, Tbcc, Tbccd1, Tbcd, Tbce, Tbcel, Tbck, Tbk1, Tbkbp1, Tbl1x, Tbl1xr1, Tbl2,
Tbl3, Tbp, Tbpl1, Tbrg1, Tbrg4, Tbx18, Tbx19, Tbx20, Tbx21, Tbx22, Tbx6, Tbxa2r, Tbxas1, Tc2n, Tcaim, Tcam1, Tcea1, Tcea2, Tceal1, Tceal5, Tceal8, Tceal9, Tceanc, Tceanc2, Tcerg1,
Tcf12, Tcf19, Tcf21, Tcf24, Tcf25, Tcf3, Tcf4, Tcf7l2, Tchhl1, Tchp, Tcirg1, Tcl1b2, Tcn2, Tcof1, Tcp1, Tcp11, Tcp11l1, Tcp11l2, Tcta, Tcte2, Tctn1, Tctn3, Tdg, Tdo2, Tdp1,
Tdp2, Tdpoz4, Tdrd3, Tdrd5, Tdrd7, Tdrd9, Tdrkh, Tdrp, Tead2, Tec, Tecpr1, Tecpr2, Tecr, Tedc1, Tedc2, Teddm2, Tef, Tefm, Tekt2, Telo2, Ten1, Tenm3, Tent2, Tent4a, Tent4b,
Tent5a, Tent5c, Tent5d, Tep1, Tepsin, Terb2, Terf1, Terf2, Terf2ip, Tert, Tesc, Tesk1, Tesk2, Tesmin, Tespa1, Tet1, Tet2, Tet3, Tex10, Tex14, Tex2, Tex22, Tex26, Tex261, Tex29,
Tex30, Tex48, Tex52, Tex9, Tfam, Tfap2b, Tfap2d, Tfap4, Tfb1m, Tfb2m, Tfcp2, Tfdp2, Tfe3, Tfeb, Tfec, Tff1, Tff3, Tfg, Tfip11, Tfpi, Tfpt, Tfrc, Tg, Tgds, Tgfb1,
Tgfb2, Tgfb3, Tgfbi, Tgfbr1, Tgfbr2, Tgfbr3, Tgfbrap1, Tgif1, Tgm1, Tgm2, Tgoln1, Tgs1, Tgtp1, Tgtp2, Tha1, Thada, Thap1, Thap11, Thap12, Thap2, Thap3, Thap4, Thap7, Thbd, Thbs1,
Thbs3, Thbs4, Them4, Them6, Thg1l, Thnsl1, Thnsl2, Thoc1, Thoc2, Thoc2l, Thoc3, Thoc6, Thoc7, Thop1, Thrap3, Thrb, Thrsp, Thsd4, Thsd7b, Thtpa, Thumpd1, Thumpd2, Thumpd3, Thyn1, Tia1,
Tial1, Tiam1, Tiam2, Ticam1, Ticrr, Tifa, Tifab, Tigar, Tigd2, Tigd3, Tigd5, Tigit, Timcc, Timd2, Timd4, Timeless, Timm10, Timm10b, Timm13, Timm17a, Timm17b, Timm21, Timm22, Timm23, Timm29,
Timm44, Timm50, Timm8a1, Timm8b, Timm9, Timmdc1, Tinagl1, Tinf2, Tiparp, Tipin, Tiprl, Tirap, Tjap1, Tjp1, Tjp2, Tjp3, Tk1, Tk2, Tkt, Tlcd1, Tlcd2, Tlcd3a, Tldc2, Tle1, Tle2,
Tle3, Tle4, Tle6, Tlk1, Tlk2, Tln1, Tlnrd1, Tlr1, Tlr11, Tlr12, Tlr13, Tlr2, Tlr3, Tlr4, Tlr5, Tlr6, Tlr7, Tlr8, Tlr9, Tlx2, Tlx3, Tm2d1, Tm2d2, Tm2d3, Tm4sf1,
Tm4sf19, Tm4sf20, Tm6sf1, Tm7sf2, Tm7sf3, Tm9sf1, Tm9sf2, Tm9sf3, Tm9sf4, Tma16, Tma7, Tmbim1, Tmbim4, Tmbim6, Tmbim7, Tmc3, Tmc4, Tmc6, Tmc8, Tmcc1, Tmcc2, Tmcc3, Tmco1, Tmco4, Tmco6,
Tmed1, Tmed10, Tmed2, Tmed3, Tmed4, Tmed5, Tmed7, Tmed9, Tmeff2, Tmem100, Tmem101, Tmem106a, Tmem106b, Tmem106c, Tmem109, Tmem11, Tmem115, Tmem116, Tmem120a, Tmem120b, Tmem123, Tmem125, Tmem126a, Tmem126b, Tmem127,
Tmem128, Tmem129, Tmem131, Tmem131l, Tmem132a, Tmem132c, Tmem135, Tmem138, Tmem140, Tmem141, Tmem143, Tmem144, Tmem145, Tmem147, Tmem14a, Tmem14c, Tmem150b, Tmem150c, Tmem154, Tmem156, Tmem158, Tmem160, Tmem161a, Tmem161b, Tmem163,
Tmem164, Tmem165, Tmem167, Tmem167b, Tmem168, Tmem169, Tmem170, Tmem170b, Tmem175, Tmem176a, Tmem176b, Tmem177, Tmem178, Tmem178b, Tmem179b, Tmem18, Tmem183a, Tmem184b, Tmem184c, Tmem185b, Tmem186, Tmem19, Tmem190, Tmem191, Tmem192,
Tmem198, Tmem198b, Tmem201, Tmem203, Tmem204, Tmem205, Tmem207, Tmem208, Tmem209, Tmem212, Tmem214, Tmem215, Tmem216, Tmem217, Tmem218, Tmem219, Tmem220, Tmem221, Tmem222, Tmem223, Tmem225, Tmem229b, Tmem230, Tmem232, Tmem234,
Tmem237, Tmem239, Tmem240, Tmem242, Tmem243, Tmem245, Tmem248, Tmem25, Tmem256, Tmem258, Tmem259, Tmem26, Tmem260, Tmem263, Tmem266, Tmem267, Tmem268, Tmem270, Tmem271rt, Tmem273, Tmem275, Tmem33, Tmem35b, Tmem38a, Tmem38b,
Tmem39a, Tmem39b, Tmem40, Tmem41a, Tmem41b, Tmem42, Tmem43, Tmem45a, Tmem50a, Tmem50b, Tmem51, Tmem59, Tmem60, Tmem62, Tmem63a, Tmem63b, Tmem64, Tmem65, Tmem68, Tmem69, Tmem70, Tmem71, Tmem79, Tmem80, Tmem82,
Tmem86a, Tmem87a, Tmem87b, Tmem88, Tmem8b, Tmem9, Tmem94, Tmem97, Tmem9b, Tmf1, Tmie, Tmigd1, Tmigd3, Tmod3, Tmod4, Tmpo, Tmppe, Tmprss11d, Tmprss13, Tmprss3, Tmprss7, Tmprss9, Tmsb10, Tmsb15b1, Tmsb15l,
Tmsb4x, Tmt1a, Tmtc2, Tmtc3, Tmtc4, Tmub1, Tmub2, Tmx1, Tmx2, Tmx3, Tmx4, Tnc, Tnf, Tnfaip1, Tnfaip2, Tnfaip3, Tnfaip6, Tnfaip8, Tnfaip8l1, Tnfaip8l2, Tnfaip8l3, Tnfrsf11a, Tnfrsf12a, Tnfrsf13b, Tnfrsf13c,
Tnfrsf14, Tnfrsf18, Tnfrsf1a, Tnfrsf1b, Tnfrsf21, Tnfrsf22, Tnfrsf23, Tnfrsf26, Tnfrsf8, Tnfrsf9, Tnfsf10, Tnfsf12, Tnfsf13, Tnfsf13b, Tnfsf14, Tnfsf18, Tnfsf4, Tnfsf8, Tnfsf9, Tnfsfm13, Tnip1, Tnip2, Tnip3, Tnk2, Tnks,
Tnks2, Tnn, Tnni2, Tnni3, Tnnt1, Tnnt3, Tnp2, Tnpo1, Tnpo2, Tnpo3, Tnr, Tnrc18, Tnrc6a, Tnrc6b, Tnrc6c, Tns1, Tns2, Tns3, Tns4, Tob1, Tob2, Toe1, Togaram1, Togaram2, Tollip,
Tom1l2, Tomm20, Tomm22, Tomm34, Tomm40, Tomm40l, Tomm5, Tomm6, Tomm7, Tomm70a, Tomt, Top1, Top1mt, Top2a, Top2b, Top3a, Top3b, Topbp1, Topors, Tor1a, Tor1aip1, Tor1aip2, Tor1b, Tor2a, Tor3a,
Tor4a, Tox, Tox2, Tox4, Tpbpa, Tpcn1, Tpcn2, Tpd52, Tpd52l2, Tpgs1, Tpgs2, Tph2, Tpi1, Tpk1, Tpm1, Tpm2, Tpm3, Tpmt, Tpp1, Tpp2, Tppp, Tppp3, Tpr, Tpra1, Tprg1,
Tprg1l, Tprkb, Tprn, Tpst2, Tpt1, Tpx2, Tra2a, Tra2b, Trabd, Tradd, Traf1, Traf2, Traf3, Traf3ip2, Traf3ip3, Traf4, Traf5, Traf6, Traf7, Trafd1, Traip, Traj17, Traj18, Traj24, Traj26,
Traj27, Traj28, Traj31, Traj33, Traj34, Traj37, Traj49, Traj50, Traj53, Trak1, Trak2, Tram1, Tram2, Trap1, Trappc1, Trappc10, Trappc11, Trappc12, Trappc13, Trappc14, Trappc2, Trappc2b, Trappc2l, Trappc3, Trappc3l,
Trappc4, Trappc5, Trappc6a, Trappc6b, Trappc8, Trappc9, Trav14-3, Trav16, Trav18, Trav2, Trav21-dv12, Trav3-3, Trav6d-4, Trav6n-6, Trav7n-4, Trbc2, Trbj2-1, Trbj2-2, Trbj2-3, Trbj2-4, Trbj2-5, Trbj2-7, Trbv1, Trbv12-1, Trbv13-3,
Trbv19, Trbv2, Trbv20, Trbv29, Trbv3, Trbv31, Trdj1, Trdmt1, Trem1, Trem2, Trem3, Treml2, Treml4, Treml6, Trex1, Trf, Trgj2, Trgv6, Trh, Triap1, Trib1, Trib3, Trim11, Trim12a, Trim12c,
Trim13, Trim14, Trim16, Trim17, Trim2, Trim21, Trim23, Trim24, Trim25, Trim26, Trim27, Trim28, Trim3, Trim30a, Trim30b, Trim30d, Trim34a, Trim34b, Trim35, Trim36, Trim37, Trim39, Trim41, Trim44, Trim45,
Trim46, Trim47, Trim5, Trim56, Trim59, Trim6, Trim62, Trim65, Trim67, Trim68, Trim7, Trim8, Trim80, Trim9, Trio, Triobp, Trip10, Trip11, Trip12, Trip13, Trip4, Trip6, Triqk, Trir, Trit1,
Trmo, Trmt1, Trmt10a, Trmt10b, Trmt10c, Trmt11, Trmt112, Trmt13, Trmt1l, Trmt2a, Trmt44, Trmt5, Trmt6, Trmt61a, Trmt9b, Trmu, Trnau1ap, Trnt1, Troap, Trp53, Trp53bp1, Trp53bp2, Trp53i11, Trp53inp1, Trp53inp2,
Trp53rka, Trp53rkb, Trp53tg5, Trpa1, Trpc3, Trpc4ap, Trpc5os, Trpm1, Trpm2, Trpm4, Trpm5, Trpm7, Trpm8, Trps1, Trpv1, Trpv2, Trpv4, Trpv6, Trrap, Trub1, Trub2, Try5, Tsacc, Tsc1, Tsc2,
Tsc22d1, Tsc22d2, Tsc22d3, Tsc22d4, Tsen15, Tsen2, Tsen34, Tsen54, Tsfm, Tsg101, Tsga10, Tsga13, Tshb, Tshz1, Tsku, Tsn, Tsnax, Tsnaxip1, Tspan1, Tspan11, Tspan13, Tspan14, Tspan15, Tspan17, Tspan18,
Tspan2, Tspan3, Tspan31, Tspan32, Tspan33, Tspan4, Tspan5, Tspan7, Tspan8, Tspear, Tspo, Tspo2, Tspoap1, Tspyl1, Tspyl2, Tspyl4, Tsr1, Tsr3, Tssc4, Tssk6, Tst, Tstd1, Tstd2, Tstd3, Ttbk2,
Ttc1, Ttc12, Ttc13, Ttc14, Ttc16, Ttc17, Ttc19, Ttc21a, Ttc21b, Ttc22, Ttc27, Ttc28, Ttc3, Ttc32, Ttc33, Ttc36, Ttc38, Ttc39a, Ttc39b, Ttc39c, Ttc39d, Ttc4, Ttc41, Ttc5, Ttc7,
Ttc8, Ttc9b, Ttc9c, Ttf1, Ttf2, Tti1, Tti2, Ttk, Ttll1, Ttll10, Ttll11, Ttll12, Ttll13, Ttll3, Ttll4, Ttll5, Ttll8, Ttll9, Ttn, Ttpa, Ttpal, Ttyh2, Ttyh3, Tuba1a, Tuba1b,
Tuba1c, Tuba4a, Tubb2a, Tubb2b, Tubb3, Tubb4b, Tubb5, Tubb6, Tubd1, Tube1, Tubg1, Tubg2, Tubgcp2, Tubgcp3, Tubgcp4, Tubgcp5, Tubgcp6, Tufm, Tuft1, Tulp1, Tulp4, Tusc1, Tusc2, Tusc3, Tut1,
Tut4, Tut7, Tvp23a, Tvp23b, Twf1, Twf2, Twnk, Twsg1, Txk, Txlna, Txlnb, Txlng, Txn1, Txn2, Txndc11, Txndc12, Txndc15, Txndc16, Txndc17, Txndc5, Txndc9, Txnip, Txnl1, Txnl4a, Txnl4b,
Txnrd1, Txnrd2, Txnrd3, Tyro3, Tyrobp, Tyrp1, Tysnd1, Tyw1, Tyw2, Tyw3, Tyw5, Tzmp1, U2af1, U2af1l4, U2af2, U2surp, Uaca, Uap1, Uap1l1, Uba1, Uba2, Uba3, Uba5, Uba52, Uba6,
Uba7, Ubac1, Ubac2, Ubald1, Ubald2, Ubap1, Ubap2, Ubap2l, Ubash3b, Ubb, Ubc, Ubd, Ube2a, Ube2b, Ube2c, Ube2d1, Ube2d2a, Ube2d3, Ube2e1, Ube2e2, Ube2e3, Ube2f, Ube2g1, Ube2g2, Ube2h,
Ube2i, Ube2j1, Ube2j2, Ube2k, Ube2l3, Ube2m, Ube2n, Ube2q1, Ube2q2, Ube2r2, Ube2s, Ube2t, Ube2v1, Ube2v2, Ube2w, Ube2z, Ube3a, Ube3b, Ube3c, Ube3d, Ube4a, Ubfd1, Ubiad1, Ubl3, Ubl4a,
Ubl5, Ubl7, Ublcp1, Ubn1, Ubn2, Ubox5, Ubp1, Ubqln1, Ubqln2, Ubqln4, Ubr1, Ubr2, Ubr3, Ubr4, Ubr5, Ubr7, Ubtd1, Ubtd2, Ubxn1, Ubxn11, Ubxn2a, Ubxn2b, Ubxn4, Ubxn6, Ubxn7,
Ubxn8, Uchl3, Uchl5, Uck1, Uck2, Uckl1, Ucp2, Uevld, Ufc1, Ufd1, Ufl1, Ufm1, Ufsp1, Ufsp2, Ugcg, Ugdh, Uggt1, Uggt2, Ugp2, Ugt1a1, Ugt1a6a, Ugt1a9, Ugt2b35, Uhmk1, Uhrf1,
Uhrf2, Uimc1, Ulbp1, Ulk1, Ulk2, Ulk3, Ulk4, Umad1, Umps, Unc119, Unc13a, Unc13b, Unc13d, Unc45a, Unc50, Unc5b, Unc79, Unc93b1, Ung, Unk, Unkl, Upb1, Upf1, Upf2, Upf3a,
Upk1b, Upk3bl, Upp1, Upp2, Uqcc1, Uqcc2, Uqcc3, Uqcc4, Uqcc5, Uqcc6, Uqcr10, Uqcrb, Uqcrc1, Uqcrc2, Uqcrfs1, Uqcrh, Uqcrq, Urah, Urb1, Urb2, Urgcp, Uri1, Urm1, Urod, Uros,
Usb1, Use1, Usf1, Usf2, Usf3, Ushbp1, Uso1, Usp1, Usp10, Usp12, Usp14, Usp15, Usp16, Usp17lb, Usp18, Usp19, Usp2, Usp20, Usp21, Usp22, Usp24, Usp25, Usp27x, Usp28, Usp3,
Usp30, Usp31, Usp32, Usp33, Usp34, Usp35, Usp36, Usp37, Usp38, Usp39, Usp4, Usp40, Usp42, Usp45, Usp46, Usp47, Usp48, Usp5, Usp53, Usp54, Usp6nl, Usp8, Uspl1, Ust, Utp11,
Utp14a, Utp14b, Utp15, Utp18, Utp20, Utp23, Utp25, Utp3, Utp4, Utp6, Utrn, Uvrag, Uvssa, Uxs1, Uxt, Vac14, Vamp1, Vamp2, Vamp3, Vamp4, Vamp5, Vamp8, Vangl1, Vapa, Vapb,
Vars1, Vars2, Vasn, Vasp, Vat1l, Vav1, Vav2, Vav3, Vbp1, Vcam1, Vcan, Vcf1, Vcl, Vcp, Vcpip1, Vcpkmt, Vdac1, Vdac2, Vdac3, Vegfa, Vezf1, Vezt, Vgf, Vgll4, Vhl,
Vim, Vipas39, Vipr1, Vipr2, Virma, Vkorc1, Vkorc1l1, Vldlr, Vma12, Vma21, Vma22, Vmac, Vmn1r1, Vmn1r195, Vmn1r203, Vmn1r212, Vmn1r217, Vmn1r222, Vmn1r224, Vmn1r26, Vmn1r31, Vmn1r4, Vmn1r55, Vmn1r87, Vmn1r9,
Vmn2r101, Vmn2r102, Vmn2r117, Vmn2r76, Vmn2r9, Vmn2r92, Vmn2r93, Vmn2r95, Vmn2r97, Vmp1, Vnn3, Vopp1, Vpreb1a, Vps11, Vps13a, Vps13b, Vps13d, Vps16, Vps18, Vps25, Vps26a, Vps26b, Vps26c, Vps28, Vps29,
Vps33a, Vps33b, Vps35, Vps35l, Vps36, Vps37a, Vps37b, Vps37c, Vps37d, Vps39, Vps41, Vps45, Vps4a, Vps4b, Vps50, Vps51, Vps52, Vps53, Vps54, Vps72, Vps8, Vps9d1, Vrk1, Vrk2, Vrk3,
Vsig10, Vsig8, Vsir, Vstm2l, Vsx2, Vta1, Vti1a, Vti1b, Vwa1, Vwa3a, Vwa3b, Vwa5a, Vwa8, Vwf, Wac, Wap, Wapl, Wars1, Wars2, Was, Wasf1, Wasf2, Washc1, Washc2, Washc3,
Washc4, Washc5, Wasl, Wbp1, Wbp11, Wbp1l, Wbp2, Wbp4, Wdcp, Wdfy1, Wdfy2, Wdfy3, Wdfy4, Wdhd1, Wdpcp, Wdr1, Wdr11, Wdr12, Wdr13, Wdr17, Wdr18, Wdr19, Wdr24, Wdr25, Wdr26,
Wdr3, Wdr31, Wdr33, Wdr35, Wdr36, Wdr37, Wdr38, Wdr4, Wdr41, Wdr43, Wdr45, Wdr45b, Wdr47, Wdr48, Wdr5, Wdr53, Wdr55, Wdr59, Wdr5b, Wdr6, Wdr62, Wdr7, Wdr70, Wdr73, Wdr74,
Wdr75, Wdr76, Wdr77, Wdr81, Wdr82, Wdr83, Wdr83os, Wdr89, Wdr90, Wdr91, Wdr93, Wdsub1, Wdtc1, Wee1, Wee2, Wfdc17, Wfdc18, Wfdc21, Wfdc3, Wfdc5, Wfdc8, Wfikkn1, Wfs1, Whamm, Whr1,
Whrn, Wif1, Wipf1, Wipf2, Wipi1, Wipi2, Wiz, Wls, Wnk1, Wnk2, Wnt1, Wnt10a, Wnt11, Wnt2b, Wnt5b, Wnt6, Wnt9a, Wnt9b, Wrap53, Wrap73, Wrn, Wrnip1, Wsb1, Wsb2, Wscd1,
Wtap, Wwc2, Wwox, Wwp1, Wwp2, Xab2, Xaf1, Xbp1, Xcr1, Xiap, Xkr8, Xlr3b, Xndc1, Xntrpc, Xpa, Xpc, Xpnpep1, Xpnpep2, Xpnpep3, Xpo1, Xpo4, Xpo5, Xpo6, Xpo7, Xpot,
Xrcc1, Xrcc2, Xrcc3, Xrcc4, Xrcc5, Xrcc6, Xrn1, Xrn2, Xrra1, Xtbd1, Xxylt1, Xylb, Xylt1, Xylt2, Yae1d1, Yap1, Yars1, Yars2, Ybx1, Ybx3, Ydjc, Yeats2, Yeats4, Yes1, Yif1a,
Yif1b, Yipf1, Yipf2, Yipf3, Yipf4, Yipf5, Yipf7, Yjefn3, Yju2, Yju2b, Ykt6, Ylpm1, Yme1l1, Yod1, Ypel2, Ypel3, Ypel5, Yrdc, Ythdc1, Ythdc2, Ythdf1, Ythdf2, Ythdf3, Ywhab, Ywhae,
Ywhag, Ywhah, Ywhaq, Ywhaz, Yy1, Yy2, Zap70, Zar1, Zbed3, Zbed4, Zbed6, Zbp1, Zbtb1, Zbtb10, Zbtb11, Zbtb12, Zbtb14, Zbtb17, Zbtb18, Zbtb2, Zbtb20, Zbtb21, Zbtb22, Zbtb24, Zbtb25,
Zbtb26, Zbtb3, Zbtb32, Zbtb33, Zbtb34, Zbtb35, Zbtb37, Zbtb38, Zbtb4, Zbtb40, Zbtb41, Zbtb42, Zbtb43, Zbtb44, Zbtb45, Zbtb46, Zbtb47, Zbtb48, Zbtb49, Zbtb5, Zbtb6, Zbtb7a, Zbtb7b, Zbtb8os, Zbtb9,
Zc2hc1a, Zc2hc1c, Zc3h10, Zc3h11a, Zc3h12a, Zc3h12c, Zc3h12d, Zc3h13, Zc3h14, Zc3h15, Zc3h18, Zc3h3, Zc3h4, Zc3h6, Zc3h7a, Zc3hav1, Zc3hc1, Zc4h2, Zcchc10, Zcchc17, Zcchc2, Zcchc3, Zcchc4, Zcchc7, Zcchc8,
Zcchc9, Zcrb1, Zcwpw1, Zdhhc12, Zdhhc13, Zdhhc14, Zdhhc16, Zdhhc17, Zdhhc18, Zdhhc2, Zdhhc20, Zdhhc21, Zdhhc24, Zdhhc3, Zdhhc4, Zdhhc5, Zdhhc6, Zdhhc7, Zdhhc8, Zdhhc9, Zeb1, Zeb2, Zer1, Zfand1, Zfand2a,
Zfand2b, Zfand3, Zfand4, Zfand5, Zfand6, Zfas1, Zfat, Zfc3h1, Zfhx2, Zfhx3, Zfp1, Zfp1003, Zfp1004, Zfp1006, Zfp1008, Zfp101, Zfp106, Zfp109, Zfp11, Zfp110, Zfp111, Zfp112, Zfp113, Zfp114, Zfp119a,
Zfp119b, Zfp12, Zfp120, Zfp128, Zfp13, Zfp141, Zfp142, Zfp143, Zfp146, Zfp148, Zfp157, Zfp160, Zfp169, Zfp174, Zfp184, Zfp189, Zfp2, Zfp202, Zfp207, Zfp212, Zfp213, Zfp217, Zfp219, Zfp229, Zfp235,
Zfp236, Zfp239, Zfp24, Zfp248, Zfp251, Zfp26, Zfp260, Zfp263, Zfp266, Zfp267, Zfp268, Zfp27, Zfp275, Zfp276, Zfp277, Zfp28, Zfp280b, Zfp280c, Zfp280d, Zfp281, Zfp282, Zfp286, Zfp287, Zfp292, Zfp3,
Zfp300, Zfp316, Zfp318, Zfp319, Zfp322a, Zfp324, Zfp326, Zfp335, Zfp341, Zfp346, Zfp35, Zfp354a, Zfp354c, Zfp358, Zfp36, Zfp362, Zfp365, Zfp366, Zfp367, Zfp369, Zfp36l1, Zfp36l2, Zfp382, Zfp383, Zfp384,
Zfp385c, Zfp386, Zfp39, Zfp395, Zfp397, Zfp398, Zfp40, Zfp407, Zfp408, Zfp41, Zfp410, Zfp414, Zfp418, Zfp420, Zfp422, Zfp423, Zfp426, Zfp429, Zfp438, Zfp444, Zfp446, Zfp451, Zfp455, Zfp456, Zfp457,
Zfp458, Zfp459, Zfp46, Zfp467, Zfp472, Zfp473, Zfp493, Zfp507, Zfp51, Zfp511, Zfp512, Zfp512b, Zfp513, Zfp516, Zfp518a, Zfp518b, Zfp52, Zfp521, Zfp523, Zfp524, Zfp53, Zfp532, Zfp536, Zfp54, Zfp541,
Zfp553, Zfp558, Zfp560, Zfp563, Zfp566, Zfp568, Zfp57, Zfp574, Zfp579, Zfp58, Zfp580, Zfp583, Zfp592, Zfp593, Zfp593os, Zfp595, Zfp597, Zfp598, Zfp60, Zfp605, Zfp606, Zfp607b, Zfp608, Zfp609, Zfp61,
Zfp616, Zfp617, Zfp619, Zfp62, Zfp622, Zfp623, Zfp628, Zfp629, Zfp637, Zfp638, Zfp639, Zfp64, Zfp644, Zfp646, Zfp65, Zfp652, Zfp653, Zfp655, Zfp658, Zfp661, Zfp664, Zfp667, Zfp668, Zfp672, Zfp677,
Zfp68, Zfp687, Zfp688, Zfp689, Zfp69, Zfp691, Zfp692, Zfp696, Zfp697, Zfp7, Zfp703, Zfp704, Zfp706, Zfp707, Zfp708, Zfp709, Zfp710, Zfp712, Zfp715, Zfp719, Zfp72, Zfp729a, Zfp729b, Zfp735, Zfp738,
Zfp74, Zfp740, Zfp746, Zfp747, Zfp747l1, Zfp748, Zfp758, Zfp759, Zfp760, Zfp763, Zfp764, Zfp764l1, Zfp768, Zfp770, Zfp771, Zfp773, Zfp777, Zfp784, Zfp787, Zfp788, Zfp790, Zfp799, Zfp800, Zfp808, Zfp809,
Zfp81, Zfp810, Zfp811, Zfp82, Zfp821, Zfp825, Zfp827, Zfp830, Zfp839, Zfp84, Zfp846, Zfp85, Zfp850, Zfp853, Zfp865, Zfp866, Zfp867, Zfp868, Zfp87, Zfp871, Zfp874a, Zfp874b, Zfp879, Zfp882, Zfp90,
Zfp91, Zfp93, Zfp932, Zfp933, Zfp935, Zfp936, Zfp938, Zfp94, Zfp940, Zfp942, Zfp943, Zfp944, Zfp945, Zfp946, Zfp948, Zfp949, Zfp950, Zfp952, Zfp953, Zfp954, Zfp956, Zfp957, Zfp958, Zfp959, Zfp961,
Zfp963, Zfp971, Zfp974, Zfp975, Zfp976, Zfp984, Zfp992, Zfp994, Zfp995, Zfpl1, Zfpm1, Zfr, Zfr2, Zfx, Zfyve1, Zfyve16, Zfyve19, Zfyve21, Zfyve26, Zfyve27, Zfyve28, Zgpat, Zgrf1, Zhx1, Zhx2,
Zic4, Zim1, Zkscan1, Zkscan14, Zkscan17, Zkscan2, Zkscan3, Zkscan4, Zkscan5, Zkscan6, Zkscan7, Zkscan8, Zmat1, Zmat2, Zmat3, Zmat5, Zmiz1, Zmiz2, Zmpste24, Zmym1, Zmym2, Zmym3, Zmym4, Zmym5, Zmym6,
Zmynd10, Zmynd11, Zmynd12, Zmynd15, Zmynd19, Zmynd8, Znfx1, Zng1, Znhit1, Znhit2, Znhit3, Znhit6, Znrd2, Znrf1, Znrf2, Znrf3, Zp1, Zp3r, Zpbp, Zpbp2, Zpld1, Zpld2, Zpr1, Zranb1, Zranb2,
Zranb3, Zrsr2, Zscan12, Zscan2, Zscan20, Zscan21, Zscan22, Zscan25, Zscan29, Zswim1, Zswim3, Zswim4, Zswim6, Zswim7, Zswim8, Zswim9, Zup1, Zw10, Zwilch, Zwint, Zxdc, Zyg11b, Zyx, Zzef1, Zzz3
